Organism: Rattus norvegicus
Source: Rat Genome Database disease ontology annotations
Evidence codes: ISO sequence orthology

Genes annotated directly (1):
- Eps8l3 (EPS8 signaling adaptor L3): ISO from CTD; ISO from OMIM; ISO from ClinVar PMID:23099647

Disease: hypotrichosis 5
A hypotrichosis that has material basis in a mutation on chromosome 1p21.1-q21.3.
Identifier: DOID:0110702
Synonyms: EPS8L3-RELATED CONDITION; HYPT5; Marie Unna hereditary hypotrichosis 2; MUHH2
Parent terms: is a autosomal dominant disease; is a hypotrichosis
